FER1L6-AS1 (Homo sapiens): relations recorded in MSigDB transcription factor motif sets

FER1L6-AS1 has its expression controlled by HAND1; LEF1; NF1; REPIN1; TFAP2A; TFAP2C.